Organism: Rattus norvegicus
Source: Gene Ontology annotations
Aspect: cellular component
Evidence codes: IBA biological aspect of ancestor; IEA electronic annotation; ISO sequence orthology; ISS sequence or structural similarity

Genes annotated directly (5):
- Haus1: part of, IEA; ISS; IBA; ISO
- Haus4: part of, IEA; IBA; ISO
- Haus5: part of, IEA; IBA; ISO
- Haus7: part of, IBA; IEA; ISO
- Haus8: part of, ISS; ISO

Genes annotated directly: part of, IEA; ISO (4):
- Haus2
- Haus6
- Haus3
- Poln (DNA polymerase nu)

GO term: HAUS complex
A protein complex that localizes to interphase centrosomes and to mitotic spindle tubules and regulates mitotic spindle assembly and centrosome integrity; in human, the complex consists of eight subunits, some of which are homologous to subunits of the Drosophila Augmin complex.
Identifier: GO:0070652
Synonyms: HAUS augmin complex
Parent terms: is a microtubule associated complex
